Gene list: PMC9013323-13577 2022 685 MOESM7 ESM.docx-1-PRKACB PRKACB
Species: Homo sapiens
Database: Enrichr library Rummagene kinases
Study: PMC9013323
Set type: gene sets mined from supplementary tables of open-access papers
Resource: https://rummagene.com/

Genes (58):
TIMM23, RPS6KC1, GPAM, TIAL1, RUMY1, TENT5C, CD55, MAN1A2, CCDC186, PPP3CB, ATP1B1, MAP3K8, CDC73, HMCN1, LGALS8, KIAA1217, CNST, SNX7, NTNG1, SIRT1, NRP1, ACTA2, ABI1, MICU1, PAPSS2,
PARG, MKX, SOAT1, SLC50A1, CCNJ, FAM13C, TSNAX, NENF, BICC1, CXCL12, CCDC6, MACROH2A2, MLLT10, MCMBP, MAB21L3, CPEB3, RUMY4, CUTC, LYPLAL1, RUMY2, SPRTN, NSUN6, LGI1, TIMM23B, ATP8B2,
PRUNE1, IDE, RUMY3, POU2F1, DR1, IKZF5, FAM107B, TRDMT1
